ZNF829 (zinc finger protein 829)
Homo sapiens, ChEA3 tissue library, pancreas

Content: genes co-expressed with the factor in samples of this tissue

Co-expressed genes (300):
ZNF383, ZNF665, ZNF713, ZNF814, ODF2L, FCAR, ZNF101, LRRC57, C2orf92, ZBTB8A, SLFN12L, ZNF347, GABPB2, HINFP, SFT2D2, ADAMTSL3, TBC1D8B, ZNF891, TMEM266, ZNF8, SLC26A8, ZNF527, ZNF556, NOPCHAP1, ZNF793,
FAM228B, ZNF875, MPV17L, USP8, XPNPEP3, SEPTIN7P2, XKR9, KIAA1328, RPAP2, KPNA5, MYCBPAP, CCDC90B, INTU, AC073065.3, RP11-229P13.2, IGHVII-30-43, ZNF283, C5AR2, SCAND2P, PDE6A, FAM227A, INPP5B, RNF115, USHBP1, CFAP97D1,
NANOG, ZNF791, ZNF26, MYLK3, RILPL1, BLOC1S6, TSPAN10, ZNF529, NRDE2, TMEM212, SULT1B1, ATP9B, ADGRD2, DFFB, SPN, FBXO15, YWHAQP5, MRPS17P1, TSLIG3C, MAB21L3, ASTN2, ZNF37BP, ZNF7, TBC1D32, IL12RB1,
MIPOL1, FCRL5, TCF23, CCDC169, RPP14, ZNF611, PCDHGA8, NUBPL, CTC-281F24.3, C3orf62, ZSCAN30, CCDC122, ASB3, AP002962.1, CFAP74, GTF2IRD2, MORN3, EFCAB6, AC156455.2, SFXN2, EP400P1, TMEM45A, OR7D2, FRK, ADAM32,
ZC3H12D, BAZ2B, ZNF716, TMEM116, TAF8, ZNF169, CATSPER2, KCTD19, ZNF37A, ZNF471, ZNF506, RP11-526A4.1, RP11-286N22.8, CEACAM22P, GSG1, OPHN1, ORC4, RAD51D, RP11-111M22.2, DNAAF1, MORC4, ZNF765, NIBAN3, POU5F2, LDHAL6CP,
TIMM23B, ZNF233, ZNF850, ZBTB8B, EPB41L4A, FBXW12, SLC9A4, SLC35E3, CEP89, AGO3, NMNAT1, CENATAC, IDO2, MAPKAPK5, P2RX7, CA5A, ZNF554, ZNF70, PAAF1, FAM221A, CRX, AP4S1, ZNF605, PEAK1, HTN1,
IZUMO2, CCL16, GK5, EFHC1, CYP1A2, HERC2P5, N4BP2L2, TRIM73, ZNF490, FSIP2, RP11-44D5.1, ZNF382, RPS6KA5, RP11-454F8.2, ADIPOQ, UBE2Q2P1, EPPIN, CASP16P, ZNF440, HERC2P8, SLC25A16, PPP5D1P, CFLAR, AF111168.1, SAG,
TMEM182, ASPA, GPALPP1, SLC60A2, GPR82, PACRGL, ZNF280D, CTB-159G17.3, C4orf36, LCLAT1, NPFFR1, IQCF3, COLEC12, CTD-2521M24.4, ZNF439, RP11-252A24.2, TSEN2, CATSPERG, LRRC2, TRIM52, FAM241A, XRCC2, SPATA33, TMEM52B, BCAS4,
ABHD1, AC017081.1, AC017081.3, SLC2A11, ZNF345, SLC52A1, ZNF587, CYP4F8, CCDC30, CHST12, DRAXIN, ZNF419, ZNF557, KIF6, ZNF774, ZC3H8, OPA3, HYKK, ZNF785, INSL6, NBPF9, BORCS8, HTR3B, GYG2P1, PRSS40A,
DMAC2L, REL, SHPRH, SMYD4, AC092933.4, AC005086.2, ZNF674, RP11-749H20.3, TMEM78, DZANK1, KCNG4, SPTLC3, DRC8, RP11-551L14.4, CLNK, FBXO22, CNKSR3, AL353898.1, MROH7, ANKDD1A, NME7, WHAMM, CRYBB2P1, PGM5P2, HERC2P9,
EFCAB5, GTF2IP7, CYSLTR1, ARSG, RP11-617J18.1, RP1-76C18.1, CCDC144BP, LRMDA, FAAP24, CLN3, CENPC, ZNF544, MLANA, RP3-449O17.1, AC110926.4, TPRXL, SLC71A3P, STRC, AC004953.1, PCDHGA6, LINC02210, IZUMO1, CYP3A5, MDM4, SIGLEC10,
NEK5, LA16C-431H6.6, AL354828.2, ANKS3, AMD1P4, AC004824.1, AC004824.2, ZNF264, NOL9, RP11-153M7.3, ZNF431, RP11-307A17.2, RP11-644F5.10, GNRHR2, ATP6V0A2, ZNF789, PRSS27, FBXW10, WDPCP, CCDC150, DUSP28, RP5-1198O20.5, VPS13B, GRAMD4P3, CCDC200
